GO term: response to water
Species: Mus musculus
Database: Gene Ontology annotations
Description: Any process that results in a change in state or activity of a cell or an organism (in terms of movement, secretion, enzyme production, gene expression, etc.) as a result of a stimulus reflecting the presence, absence, or concentration of water.
Identifier: GO:0009415
Synonyms: response to water stimulus
Parent terms: is a response to acid chemical; is a response to abiotic stimulus; is a response to oxygen-containing compound
Child terms with annotated genes: response to humidity (1); response to water deprivation (7); response to hydrostatic pressure (7); cellular response to water stimulus (6)
Aspect: biological process
Evidence codes: IMP mutant phenotype

Genes annotated directly (1):
- Pkd2l1 (polycystic kidney disease 2-like 1): involved in, IMP PMID:28553944

Further genes annotated to more specific terms (15):
Aqp2, Atp2b4, Avpr1a, Dmkn, Jund, Krt8, Lrp11, Lrrc25, Nfat5, Ntrk1, Pik3ca, Pkd2, Plec, Sipa1, Umod
